Organism: Homo sapiens
Source: GeneSigDB
Tissue: Breast
Study organism: Human
Platform: RT-PCR
Source paper: PMID 15591335, GeneList1

Genes (21):
- ACTB (actin beta)
- AURKA (aurora kinase A)
- BAG1 (BAG cochaperone 1)
- BCL2 (BCL2 apoptosis regulator)
- BIRC5 (baculoviral IAP repeat containing 5)
- CCNB1 (cyclin B1)
- CD68 (CD68 molecule)
- CTSV (cathepsin V)
- ERBB2 (erb-b2 receptor tyrosine kinase 2)
- ESR1 (estrogen receptor 1)
- GAPDH (glyceraldehyde-3-phosphate dehydrogenase)
- GRB7 (growth factor receptor bound protein 7)
- GSTM1 (glutathione S-transferase mu 1)
- GUSB (glucuronidase beta)
- MKI67 (marker of proliferation Ki-67)
- MMP11 (matrix metallopeptidase 11)
- MYBL2 (MYB proto-oncogene like 2)
- PGR (progesterone receptor)
- RPLP0 (ribosomal protein lateral stalk subunit P0)
- SCUBE2 (signal peptide, CUB domain and EGF like domain containing 2)
- TFRC (transferrin receptor)

Signature: Breast_Paik04_21genes
Figure 1. list of 21 genes and the recurrence-score algorithm (Fig. 1) were designed by analyzing the results of the three independent preliminary studies involving 447 patients and 250 candidate genes 24-26 Merged Figure 1 and Supplement to extract the RefSeq Ids
